# THRB (thyroid hormone receptor beta) (part 2 of 2)

Organism: Homo sapiens
Source: UniBind robust binding sites
Method: ChIP-seq peaks with a well-placed motif match, within 1000 bases of a transcription start site; from most of the collection's experiments

Genes with a site, most supported first, continued:
BABAM1 ENSG00000269307 DDA1 GTPBP3 MVB12A AC010319.3 PGLS PGLS-DT MAP1S ENSG00000273654 MAST3 RAB3A AC005759.1 PDE4C MIR3188 LSM4 RN7SL513P PGPEP1 GDF15 LRRC25 AC010335.1 ELL KXD1 UBA52 UPF1
GDF1 CERS1 SUGP2 ARMC6 SLC25A42 GATAD2A TSSK6 NDUFA13 ENSG00000258674 ZNF101 ZNF430 ZNF714 ZNF100 ZNF724 ZNF254 AC092279.1 LINC00662 LINC02987 PLEKHF1 AC008798.2 PDCD5 NUDT19 ENSG00000267475 AC008738.2 CEBPG
LINC02965 ZNF30 ENSG00000270876 GRAMD1A ENSG00000269303 SCN1B HPN ENSG00000221857 FXYD1 ENSG00000279619 LSR AC002128.2 HAMP AC002511.1 GAPDHS HAUS5 HAUS5-DT LIN37 TYROBP SYNE4 ALKBH6 ENSG00000248101 LOC101927572 ZNF529 ZNF529-AS1
ZNF461 ZNF790 ZNF527 ZNF570 ZNF569 ENSG00000267319 ZNF781 ZNF607 ENSG00000267552 WDR87 YIF1B AC104534.1 ECH1 SIRT2 NFKBIB SARS2 MRPS12 SUPT5H ENSG00000187534 PSMC4 ZNF780B CCNP MIR641 BLVRB SPTBN4
SNRPA EGLN2 CYP2S1 HNRNPUL1 TGFB1 AC011462.2 B3GNT8 DEDD2 ZNF526 GSK3A ENSG00000279539 ERF ENSG00000268643 CIC ENSG00000213904 CADM4 ZNF221 ZNF223 ZNF224 ZNF226 AC138470.2 ZNF227 ZNF235 IGSF23 CEACAM16-AS1
ENSG00000252200 ENSG00000288773 ENSG00000236807 LOC124900431 BCAM CLPTM1 AC011481.1 NKPD1 ERCC2 PPP1R13L POLR1G FOSB RTN2 EML2 ENSG00000279407 DMWD PPP5C ENSG00000269151 MIR3190 MIR3191 CCDC9 AC008532.1 NAPA TPRX2 SULT2A1
ZNF114 SYNGR4 TMEM143 KDELR1 DBP MAMSTR FGF21 RNU6-317P LOC105372432 HSD17B14 PLEKHA4 AC026803.1 BAX AC026803.2 PPFIA3 C19orf73 HRC DKKL1 FLT3LG ENSG00000273189 FCGRT PRR12 BCL2L12 IRF3 MED25
TBC1D17 AKT1S1 Metazoa_SRP KCNC3 POLD1 LOC105372441 KLK13 VSIG10L ETFB AC008750.5 LIM2 FPR1 ZNF649 ZNF615 ZNF766 ZNF480 AC010320.3 ZNF808 ZNF701 ZNF600 ZNF28 ZNF468 ZNF888 ENSG00000270347 ENSG00000269842
ENSG00000238150 MYADM MBOAT7 TSEN34 RPS9 AC245052.1 PPP1R12C AC010327.8 ENSG00000267110 PTPRH AC010327.5 AC010327.7 ENSG00000276570 HSPBP1 RPL28 ISOC2 SBK3 ZNF579 U2AF2 ZNF787 ZNF444 ENSG00000213014 PEG3 MIMT1 ZIM2
ZNF805 ZNF460 ZNF460-AS1 ZNF17 ZNF772 ENSG00000268163 ENSG00000268266 ZNF773 ZNF416 ZNF134 ZNF551 ENSG00000269026 ZNF776 ENSG00000268750 ZNF587B ZNF417 ENSG00000269476 ZNF256 ZNF606 ZNF606-AS1 ZNF8-ERVK3-1 ZNF8-DT ZNF8 A1BG ZNF837
RPS5 MIR4754 ENSG00000232098 ENSG00000268543 ZNF446 AC012313.7 UBE2M ENSG00000267858 SH3YL1 ACP1 TRAPPC12 AC108488.1 ALLC GRASLND ENSG00000236790 U91324.1 ENSG00000236008 ID2-AS1 ENSG00000242136 ASAP2 ADAM17 ENSG00000271855 AC104794.3 KLF11 HPCAL1
ODC1 ENSG00000257135 SLC66A3 ROCK2 ENSG00000230952 GREB1 LPIN1 NBAS SMC6 GEN1 RDH14 LINC00954 MATN3 HS1BP3-IT1 LDAH ENSG00000280390 APOB AC010872.2 ATAD2B UBXN2A TP53I3 ITSN2 ENSG00000286829 EFR3B DNMT3A
ENSG00000187536 KIF3C RAB10 HADHA HADHB SELENOI ADGRF3 CENPA PREB GTF3C2 GTF3C2-AS2 PPM1G FNDC4 GCKR ZNF512 ENSG00000259080 MRPL33 FOSL2-AS1 TRMT61B YPEL5 LCLAT1 SPAST NLRC4 BIRC6 FEZ2
RMDN2 LINC02613 ENSG00000271443 DHX57 MORN2 MAP4K3 MAP4K3-DT MTA3 HAAO ENSG00000288886 ZFP36L2 LINC01126 DYNC2LI1 ABCG5 ABCG8 SOCS5 ENSG00000222005 TTC7A AC093732.1 AC073283.1 EPCAM MSH6 CHAC2 ACYP2 ENSG00000289065
CIMIP6 RNU6-433P RTN4 CFAP36 VRK2 AC068193.1 REL REL-DT SANBR ENSG00000212978 DEMA1 AHSA2P XPO1 LOC107985767 ENSG00000289855 COMMD1 B3GNT2 EHBP1 MDH1 WDPCP UGP2 ENSG00000289943 LGALSL ENSG00000223935 AFTPH
ENSG00000260101 ENSG00000226756 RAB1A AC012370.1 LOC105369167 PNO1 DNAAF10 ENSG00000283586 ANTXR1 TIA1 SNRPG EMX1 SFXN5 NOTO SMYD5 FBXO41 ALMS1 ENSG00000285068 DUSP11 C2orf78 ENSG00000257800 BOLA3 BOLA3-DT MOB1A MTHFD2
INO80B INO80B-WBP1 MRPL53 LBX2 LBX2-AS1 AC005041.3 PCGF1 DQX1 LOXL3 DOK1 AC104135.1 TACR1-AS1 AC022210.2 CAPG SH2D6 MAT2A PARTICL VAMP5 RNU1-38P KDM3A ENSG00000288734 RPIA EIF2AK3 TMEM127 ANKRD39
SEMA4C ACTR1B LOC124900516 MGAT4A MAP4K4 ENSG00000281162 ENSG00000289167 IL1R2 IL1R1 TSLIG2 ENSG00000272994 RPL27AP4 SULT1C2 LIMS1 GCC2-AS1 ENSG00000259863 ZC3H8 ZC3H6 RGPD8 POLR1B CHCHD5 ENSG00000237753 IL1RN SLC35F5 CCDC93
ENSG00000279227 TMEM177 LINC01101 AC073257.2 TSN AC010976.1 IWS1 LIMS2 SFT2D3 AMMECR1L SAP130 POTEF MED15P9 CCDC74B VMA22 IMP4 PTPN18 PLEKHB2 CCDC74A LINC03124 CCNT2 ENSG00000224043 DARS1 DARS1-AS1 HNMT
KYNU ENSG00000229143 ORC4 MBD5 STAM2 AC079790.2 UPP2 WDSUB1 RBMS1 MIR4785 IFIH1 GCA AC019197.1 TTC21B SCN1A STK39 FASTKD1 PPIG CFAP210 DCAF17 METTL8 ENSG00000288958 AC078883.2 OLA1 CIRSR
SCRN3 CHN1 RNU6-1290P ATF2 MIR933 AC096649.1 ATP5MC3 NFE2L2 AC079305.1 AGPS AGPS-DT IFT70A PRKRA PJVK ZNF385B MIR4437 ENSG00000289389 ITPRID2 SLC40A1 ASNSD1 ASDURF ENSG00000286165 PMS1 ORMDL1 AKAP19
INPP1 MFSD6 NEMP2 NEMP2-DT AC006460.2 MYO1B MYO1B-AS1 ENSG00000233766 ENSG00000226242 STK17B CCDC150 ENSG00000282836 MARS2 SATB2 FTCDNL1 C2orf69 LOC101927687 MAIP1 SPATS2L KCTD18 NDUFB3 HYCC2 CFLAR STRADB TRAK2
BMPR2 AC064836.3 NBEAL1 SNORD51 ENSG00000277502 snoZ196 FASTKD2 MDH1B KLF7 MIR7845 AC096772.1 IDH1 RPE IKZF2 AC079610.1 LOC102724849 ENSG00000237525 LINC00607 PECR TMEM169 RPL37A RPL37A-DT TNS1 CTDSP1 VIL1
USP37 CNOT9 CYP27A1 LOC124906119 NHEJ1 CNPPD1 ENSG00000290093 MIR153-1 DNPEP DNPEP-AS1 CHPF TMEM198 INHA OBSL1 STK11IP SLC4A3 LOC124908064 MOGAT1 ACSL3 MFF MFF-DT AGFG1 MIR5703 DNER PTMA
DIS3L2 INPP5D DGKD AGAP1 AGAP1-IT1 RAB17 RAB17-DT LRRFIP1 RAMP1 UBE2F ESPNL AC012485.2 HDAC4 HDAC4-AS1 MIR149 ANKMY1 DUSP28 GPR35 UICLM NRSN2 NRSN2-AS1 SRXN1 SDCBP2 LOC100289473 OXT
UBOX5 FASTKD5 LZTS3 DDRGK1 ITPA ENSG00000289494 SLC4A11 AL109976.1 CDC25B CENPB AP5S1 MAVS PANK2 ENSG00000229539 SMOX ADRA1D AL133396.2 SLC23A2 LINC00654 SHLD1 CRLS1 FERMT1 TMX4 ENSG00000229766 ANKEF1
SNAP25 SNAP25-AS1 ENSG00000230990 AL050320.1 TASP1 ESF1 NDUFAF5 DSTN SNX5 MGME1 KAT14 RIN2 AL121761.1 XRN2 AL117332.1 ENSG00000279164 NAPB CST5 ENSG00000279322 ABHD12 GINS1 NANP ZNF337-AS1 ZNF337 ENSG00000226465
FAM182A AL078587.1 AL078587.2 HM13-AS1 TTLL9 XKR7 TM9SF4 AL049539.1 POFUT1 PLAGL2 KIF3B ENSG00000287850 ASXL1 ENSG00000286311 LOC101929698 DNMT3B BPIFB1 CDK5RAP1 ENSG00000288878 E2F1 RALY RALY-AS1 AHCY CDC42P1 TP53INP2
TRPC4AP EDEM2 ENSG00000279253 GDF5 CEP250 MIR1289-1 ERGIC3 CPNE1 RBM12 LOC124904972 AL035420.1 NORAD AL035420.3 TGIF2 TGIF2-RAB5IF NDRG3 DSN1 CTNNBL1 SNHG17 SNHG11 RALGAPB SACK1D DHX35 ENSG00000261431 AL023803.3
MAFB ZHX3 CHD6 SRSF6 ENSG00000288000 IFT52 Z98752.4 ENSG00000215467 ENSG00000168746 ENSG00000226243 PKIG ADA YWHAB AL008725.1 SYS1 SYS1-DBNDD2 ACOT8 ZSWIM3 ZSWIM1 PLTP SLC13A3 AL357558.3 LINC00494 CSE1L CSE1L-DT
ZNFX1 ZFAS1 SNORD12C SNORD12B ENSG00000274760 ENSG00000277830 AL161937.1 LINC01275 PTPN1 NFATC2 ZFP64 ENSG00000287886 PFDN4 PCK1 GNAS CTSZ PRELID3B MIR3195 LSM14B ENSG00000289236 MTG2 ENSG00000289537 ENSG00000130703 CABLES2 ENSG00000275437
AL357033.3 OGFR OGFR-AS1 ENSG00000236527 BIRC7 NKAIN4 ARFGAP1 HELZ2 STMN3 ARFRP1 ZGPAT ENSG00000273154 ENSG00000273047 ENSG00000229299 OPRL1 LOC102724023 HSPA13 AJ009632.2 CXADR MRPL39 ATP5PF GABPA LTN1 RWDD2B MAP3K7CL
SCAF4 URB1 ENSG00000256073 CFAP298 CFAP298-TCP10L IFNAR2 IFNAR2-IL10RB DONSON ITSN1 CRYZL1 ENSG00000237945 RCAN1 RUNX1-AS1 DSCR9 AP001432.1 DYRK1A AP001437.1 AP001437.2 PSMG1 MX2 MX1 PRDM15 C2CD2 ZBTB21 ZNF295-AS1
TFF1 WDR4 HSF2BP RRP1B PDXK TMEM97P1 AGPAT3 ENSG00000289546 GATD3 ENSG00000289857 TSPEAR-AS1 UBE2G2 ENSG00000236519 ITGB2 AL844908.2 POFUT2 ENSG00000223768 ENSG00000288842 COL18A1 ENSG00000273796 COL18A1-AS2 C21orf58 PRMT2 CECR3 SLC25A18
BCL2L13 BID LINC00528 USP18 SLC25A1 CLTCL1 ENSG00000287146 TXNRD2 COMT SERPIND1 SNAP29 PI4KA LINC01637 ENSG00000285314 P2RX6 ENSG00000284130 HIC2 SDF2L1 ENSG00000284630 PPIL2 YPEL1 ENSG00000233720 IGLV6-57 ENSG00000253889 ENSG00000234928
GUSBP11 ENSG00000290440 CHCHD10 SLC2A11 AP000350.5 DDT ENSG00000290199 LRRC75B BCRP3 ENSG00000284233 KIAA1671 KIAA1671-AS1 CRYBB2P1 HPS4 SRRD TTC28-AS1 MIR3199-1 ENSG00000277460 MIR3199-2 TTC28 CCDC117 XBP1 Z93930.2 Z93930.3 ZNRF3
ZNRF3-AS1 THOC5 NIPSNAP1 NF2 ASCC2 HORMAD2 HORMAD2-AS1 LIF LIF-AS2 CASTOR1 TBC1D10A MTFP1 SEC14L4 SEC14L6 GAL3ST1 DUSP18 OSBP2 MORC2 TUG1 INPP5J LIMK2 RNU6-1128P DEPDC5 ISX LINC01399
HMOX1 MCM5 APOL6 MYH9 EIF3D GGA1 SH3BP1 ENSG00000285304 LGALS1 ENSG00000100101 NOL12 TRIOBP PICK1 BAIAP2L2 MAFF TMEM184B CSNK1E ENSG00000228620 ENSG00000286144 CBY1 FAM227A SUN2 NPTXR APOBEC3B APOBEC3C
ENSG00000284554 APOBEC3F PDGFB TNRC6B ENSG00000261202 SLC25A17 TEF TOB2 ENSG00000289841 PMM1 SNU13 C22orf46P SREBF2 ENSG00000184068 CENPM SMDT1 NDUFA6 NDUFA6-DT AL021878.2 RRP7A POLDIP3 Z93241.1 RNU12 PACSIN2 LINC01639
PRR5 PRR5-ARHGAP8 KIAA0930 AL008718.2 FBLN1 LOC730668 LOC124905134 PPARA CDPF1 ENSG00000289858 TTC38 GTSE1 GTSE1-DT TBC1D22A TRCR1 TAFA5 BX539320.1 MOV10L1 CR559946.1 DENND6B PPP6R2 NCAPH2 LMF2 SCO2 SYCE3
TRNT1 SETMAR LOC124906209 BHLHE40 EDEM1 AC026202.2 AC026202.3 SSUH2 THUMPD3 AC026191.1 TADA3 ARPC4 ARPC4-TTLL3 CRELD1 PRRT3-AS1 EMC3 ENSG00000291224 VHL IRAK2 TATDN2 ENSG00000289763 GHRL ATP2B2 PPARG TSEN2
RAF1 ENSG00000290072 NUP210 ENSG00000223398 HDAC11 HDAC11-AS1 SLC6A6 CCDC174 MRPS25 ANKRD28 TBC1D5 LOC105376975 RAB5A EFHB SGO1 ENSG00000231304 NR1D2 NKIRAS1 ENSG00000265028 ENSG00000272554 TOP2B MIR4442 NGLY1 OXSM SLC4A7
ENSG00000271943 AZI2 ZCWPW2 ENSG00000283563 TGFBR2 KLHL25P1 CMTM8 AC097639.1 CNOT10 GLB1 TMPPE UBP1 LRRFIP2 ENSG00000290046 AC097359.3 ENSG00000237982 SLC22A14 WDR48 SCN11A ENSG00000284669 EIF1B ENTPD3-AS1 ENSG00000223797 ZNF619 ZNF621
AC099541.1 VIPR1 HHATL CCDC13-AS1 ABHD5 TCAIM AC104187.1 SACM1L ENSG00000230530 ENSG00000288718 LRRC2 KIF9 KLHL18 ELP6 RPS27P30 CDC25A PFKFB4 CELSR3 ENSG00000228350 PRKAR2A PRKAR2A-AS1 ARIH2 ARIH2OS NDUFAF3 DALRD3
IMPDH2 AC137630.3 QRICH1 ENSG00000290315 AMT DAG1 ENSG00000259970 RNF123 MST1 TRAIP MON1A SLC38A3 GNAI2 HYAL1 HYAL2 TMEM115 TEX264 LOC124906237 PARP3 RRP9 ABHD14B ENSG00000272762 ACY1 TWF2-DT TWF2
GLYCTK PHF7 BAP1 UQCC5 GNL3 PBRM1 SPCS1 ITIH3 TKT CHDH IL17RB CCDC66 APPL1 HESX1 DENND6A DENND6A-DT SLMAP AC137936.1 DNASE1L3 RPP14 HTD2 KCTD6 ACOX2 FHIT ATXN7
PSMD6 AC114401.1 TAFA4 FOXP1 ENSG00000270562 MTCO3P47 GXYLT2 MIR3923 CHMP2B CGGBP1 ZNF654 LOC128031834 C3orf38 CRYBG3 ENSG00000282527 ST3GAL6 ENSG00000239445 NIT2 TOMM70 LNP1 SENP7 NFKBIZ CIP2A DZIP3 ENSG00000240766
PHLDB2 ENSG00000241529 QTRT2 CCDC191 ZBTB20 AC026341.1 ENSG00000288896 AC092468.1 LOC124909412 B4GALT4 TMEM39A TIMMDC1 ENSG00000272662 GSK3B GSK3B-DT ENSG00000282950 NDUFB4 RABL3 GTF2E1 POLQ GOLGB1 ENSG00000288868 MIX23 PARP14 SLC49A4
PDIA5 ENSG00000239523 ENSG00000244286 DAGARR ZNF148 ENSG00000289324 RNU6-232P SNX4 OSBPL11 SLC41A3 LOC124909425 SLC41A3-AS1 ALDH1L1 ALDH1L1-AS2 LOC124909426 UROC1 CHST13 TPRA1 RUVBL1 GATA2 ENSG00000244300 AC108673.2 CNBP LOC105374101 HMCES
AC137695.3 RPL32P3 MBD4 IFT122 LINC02014 DNAJC13 CDV3 PCCB NCK1 NCK1-DT DBR1 FAIM MRPS22 RBP1 NMNAT3 CLSTN2 SLC25A36 PXYLP1 ENSG00000249540 ZBTB38 RNF7 ENSG00000285558 U2SURP U2SURP-AS1 PLSCR1
HLTF HLTF-AS1 TM4SF1-AS1 TM4SF4 EEF1A1P45 SERP1 SELENOT MED12L MBNL1 MBNL1-AS1 RAP2B AC117394.2 ENSG00000289885 DHX36 GMPS SSR3 LEKR1 LINC00881 ENSG00000289409 LINC00880 CCNL1 RNA5SP146 AC092944.1 GFM1 MFSD1
AC080013.5 PDCD10 GPR160 PHC3 SKIL ENSG00000287899 TNFSF10 LINC02068 PIK3CA PIK3CA-DT ZNF639 MFN1 FXR1 EIF2B5 ENSG00000272721 EIF4G1 THPO ENSG00000289500 MAP3K13 TMEM41A TMEM41A-DT MIR548AQ ETV5 DNAJB11 TBCCD1
KNG1 EIF4A2 AC112907.3 RFC4 LINC02043 AC092941.2 LPP LPP-AS2 CCDC50 UTS2B OPA1 EEF1A1P23 LINC02028 LOC102724877 HES1 ENSG00000289385 CPN2 LRRC15 ENSG00000231770 APOD TFRC RNF168 DLG1 DLG1-AS1 LOC105374308
AC128709.3 BDH1 ENSG00000242686 MYL5 SLC49A3 PCGF3 ENSG00000289983 SLC26A1 MAEA TACC3 TMEM129 LETM1 NSD2 NELFA ASPNAT RNF4 ENSG00000249673 HTT HTT-AS HGFAC DOK7 ENSG00000216560 LYAR ZBTB49 MRFAP1
KIAA0232 ENSG00000245468 ACOX3 TRMT44 CPZ LINC02360 AC007370.1 RAB28 ENSG00000286280 CLRN2 LCORL DHX15 PI4K2B SMIM20 RBPJ ENSG00000280015 FAM114A1 MIR574 KLHL5 RFC1 SMIM14 SMIM14-DT PDS5A N4BP2 ENSG00000205794
LINC02265 RBM47 SLC30A9 GNPDA2 NFXL1 SNORA26 SRD5A3 ENSG00000288695 TMEM165 SRD5A3-AS1 CEP135 PAICS RN7SL492P REST POLR2B YTHDC1 UGT2B10 UGT2A3 ENSG00000251685 LOC642474 UGT2B11-AS1 ENSG00000215110 UGT2B4 UTP3 MOB1B
MOB1B-AS1 DCK COX18 ALB RASSF6 G3BP2 USO1 SDAD1 SEPTIN11 ENSG00000289586 CCNI ENSG00000289496 CNOT6L ENSG00000289379 BMP2K BMP2K-DT SEC31A LIN54 COQ2 GPAT3 CDS1 WDFY3-AS2 ARHGAP24 AFF1 C4orf36
HERC6 HERC5 FAM13A TIGD2 STPG2 RAP1GDS1 ENSG00000214559 ENSG00000289532 EIF4E AC019131.1 ADH6 TRMT10A MTTP DNAJB14 MANBA UBE2D3 CISD2 SLC9B2 TET2 TBCK AIMP1 PAPSS1 CYP2U1 CYP2U1-AS1 HADH
ETNPPL PLA2G12A LOC105377366 METTL14 METTL14-DT USP53 ENSG00000178636 GTF2IP12 ENSG00000291203 PDE5A MAD2L1 ENSG00000250938 BBS12 ENSG00000224786 AFG2A NUDT6 SPRY1 ENSG00000251526 AC097462.3 MFSD8 ABHD18 LOC101927259 SCLT1 C4orf33 MGST2
ENSG00000290022 SCOC ENSG00000249661 TBC1D9-AS1 SMARCA5 ENSG00000245112 OTUD4 SLC10A7 RPS3A ARFIP1 TIGD4 PDGFC ENSG00000250622 GASK1B-AS1 TMEM192 CLCN3 AADAT SAP30 SAP30-DT DCTD AC019193.2 WWC2 WWC2-AS2 CDKN2AIP RPL6P16
ENSG00000271538 ENSG00000254233 CENPU ACSL1 SNX25 CYP4V2 FLJ38576 F11 SLC12A7 CLPTM1L ENSG00000286388 ENSG00000271119 ENSG00000291055 MRPL36 CCT5 ATPSCKMT ENSG00000286970 MYO10 GOLPH3 ENSG00000272086 RNU6-1079P SUB1 TARS1 ENSG00000249572 ENSG00000250767
AMACR ENSG00000289791 LOC124900957 TTC23L TTC23L-AS1 PRLR ENSG00000248461 LIFR LIFR-AS1 DAB2 ENSG00000289699 TTC33 RIMOC1 SELENOP ANXA2R ANXA2R-AS1 ZBTB35 HMGCS1 TMEM267 AC114956.3 C5orf34 AC114956.1 NDUFS4 PLPP1 ANKRD55-AS1
MAP3K1 SETD9 LOC101928505 PLK2 SMIM15 ENSG00000251279 KIF2A ENSG00000288643 DIMT1 RPS2P23 AC093523.1 SLC30A5 CCNB1 AC010273.2 CENPH ENSG00000280187 CCDC125 AK6 RAD17 TAF9 MCCC2 MRPS27 ANKRA2 UTP15 ARHGEF28
FAM169A ENSG00000289639 GCNT4 ENSG00000242198 ANKDD1B SCAMP1 SCAMP1-AS1 ARSB JMY LOC124901013 MTX3 ZFYVE16 ENSG00000289317 MSH3 DHFR ATG10 RPS23 ENSG00000205464 XRCC4 TMEM167A COX7C ENSG00000289462 LINC01339 CETN3 CETN3-AS1
ADGRV1 AC123595.1 AC123595.2 ARRDC3-AS1 ARRDC3 NR2F1 RHOBTB3 AC008592.2 ENSG00000249746 ERAP2 RIOK2 AC008883.3 CHD1 LOC100289230 SLCO4C1 GIN1 PPIP5K2 FER ENSG00000271849 WDR36 AC008572.1 NREP ENSG00000224032 SNORA13 MCC
YTHDC2 ATG12 AP3S1 SRFBP1 ENSG00000248752 ALDH7A1 SPMIP10 C5orf63 ENSG00000279446 CHSY3 HINT1 LYRM7 FNIP1 ENSG00000273217 ENSG00000279584 LINC02863 RAD50 SHROOM1 ATP6V0E1P1 ENSG00000250244 VDAC1 AC008608.2 AC005355.1 LINC01843 SEC24A
SAR1B DDX46 C5orf24 TXNDC15 PITX1 AC008406.3 PITX1-AS1 TGFBI SMAD5 ENSG00000275646 ENSG00000120709 CDC25C ENSG00000289155 CTNNA1 CTNNA1-AS1 ENSG00000280987 SNHG4 MATR3 PROB1 DNAJC18 ENSG00000286403 UBE2D2 AC008667.3 AC008667.4 PURA
ENSG00000254363 PFDN1 CD14 TMCO6 IK NDUFA2 MIR3655 WDR55 VTRNA1-3 RELL2 HDAC3 DELE1 RNF14 SPRY4 LINC01844 ARHGAP26 PRELID2 RBM27 RBM27-POU4F3 FBXO38 ABLIM3 MIR145 AC022100.1 TCOF1 ENSG00000286331
ENSG00000253852 DCTN4 SMIM3 GPX3 ANXA6 AC008641.1 LARP1 FAXDC2 AC091979.2 RNF145 CCNG1 ENSG00000254186 RARS1 LOC105377730 ENSG00000270243 ENSG00000288737 ATP6V0E1 BNIP1 ENSG00000253172 BOD1 LINC01484 CPLX2 ZNF346 MXD3 PHYKPL
ZNF354A ZNF354B RUFY1 CANX HMGB3P22 CBY3 MAML1 SQSTM1 ENSG00000250222 TRIM7 AC008443.4 RACK1 ENSG00000233937 TRIM52 ENSG00000248275 EXOC2 ENSG00000271727 ENSG00000289842 FOXQ1 LINC01600 LINC02521 SERPINB1 MIR4645 ENSG00000230438 SERPINB9
LINC01011 NQO2 NQO2-AS1 AL138831.2 ENSG00000288904 PRP4K AL138831.1 AL031123.5 AL139095.5 ENSG00000238221 BLOC1S5 BLOC1S5-TXNDC5 GCNT2 TMEM14B TMEM14B-DT ENSG00000272162 SMIM13 NEDD9 AL008729.2 ENSG00000145979 ENSG00000289257 RANBP9 MCUR1 ENSG00000285639 ENSG00000271888
NHLRC1 TPMT KDM1B RNF144B LNC-LBCS E2F3 AL031767.1 ENSG00000289368 ALDH5A1 TDP2 ACOT13 C6orf62 LINC02828 TRIM38 H3C2 ENSG00000234816 H2BC3 HFE H3C4 RPS10P1 H3C6 H3C7 LOC101928743 BTN2A3P ENSG00000290055
LOC105374988 ABT1 LINC00240 GUSBP2 ZNF391 AL021918.3 H2BC13 H2AC13 ENSG00000217862 H2BC14 H2AC14 H4C11 H2BC17 H2AC17 ZNF165 AL358933.1 ZSCAN16-AS1 ZKSCAN8 ZSCAN9 ZKSCAN4 TRIM27 MCCD1P1 ENSG00000227262 HLA-K HLA-L
TRIM39 HCG18 ENSG00000270604 ATAT1 C6orf136 DHX16 PPP1R18 FLOT1 ENSG00000272273 GTF2H4 ENSG00000288473 HCG27 AL662844.4 MICA ENSG00000288587 MCCD1 DDX39B DDX39B-AS1 CLIC1 ENSG00000289637 SNORD48 SNHG32 C2 EHMT2 CFB
WHR1 DXO CYP21A2 GPSM3 PSMB8-AS1 PSMB8 PSMB9 RNY4P10 SLC39A7 RXRB HSD17B8 HCG25 ENSG00000289975 PFDN6 WDR46 MIR6834 TAPBP DAXX PHF1 CUTA SMIM29 SMIM29-AS1 NUDT3 ILRUN ENSG00000220643
ILRUN-AS1 ATP6V1FP1 TCP11 TEAD3 LOC124901310 FKBP5 BRPF3 ENSG00000246982 STK38 CDKN1A DINOL PIM1 CCDC167 KIF6 NFYA OARD1 FOXP4-AS1 TFEB PGC CCND3 MRPS10 ATP6V0CP3 ENSG00000231113 GNMT KLHDC3
MEA1 RN7SL403P MRPL2 KLC4 PTK7 DNPH1 ENSG00000220614 ZNF318 ENSG00000287055 DLK2 TJAP1 GTPBP2 MAD2L1BP MRPS18A VEGFA AL136131.3 LOC105375070 ENSG00000231881 SCIRT MYMX SLC29A1 MIR4647 SLC35B2 ENSG00000289276 LOC730101
TMEM14A GSTA2 GSTA4 RN7SK CILK1 ENSG00000218261 GCLC DST BAG2 ENSG00000226803 ENSG00000218617 ENSG00000289911 PTP4A1 AL135905.1 LOC128125822 SCAT8 FAM135A COX7A2 MYO6 TTK LINC02542 IBTK DOP1A CYB5R4 NT5E
SNX14 RNGTT ENSG00000280277 ENSG00000289931 PNRC1 ANKRD6 ENSG00000237027 MDN1 CASP8AP2 PNISR ENSG00000228506 USP45 HACE1 ENSG00000271099 ATG5 RTN4IP1 QRSL1 MTRES1 SOBP AFG1L ENSG00000287044 RPL7P28 CD164 AL359711.2 MICAL1
ENSG00000286691 DDO LOC105377940 HDAC2 ENSG00000228624 ENSG00000287933 RWDD1 ENSG00000289304 ASF1A MCM9 AL137009.1 PKIB LOC102723341 HEY2 NCOA7 AL034349.1 AKAP7 ENSG00000289262 ENPP1 SLC18B1 TBPL1 SGK1 AHI1 AHI1-DT PDE7B-AS1
MTFR2 IFNGR1 ENSG00000220412 PERP ARFGEF3 ABRACL VTA1 NMBR HIVEP2 FUCA2 PLAGL1 EPM2A AL023806.1 SASH1 ZC3H12D KATNA1 RAET1E-AS1 MTHFD1L MTRF1L CNKSR3 LOC101928868 SCAF8 ARID1B LOC124901447 DYNLT1
RSPH3 TAGAP-AS1 ACAT2 SOD2-OT1 SOD2 LOC112267977 SLC22A3 QKI ENSG00000270419 MPC1 ENSG00000261420 ENSG00000280057 RNASET2 AL121935.2 AL353747.2 UNC93A ENSG00000289838 FRMD1 AL606970.1 ENSG00000226445 WDR27 C6orf120 ENSG00000285733 PHF10 AL354892.1
AL354892.2 LINC00574 AL049612.1 FAM120B ENSG00000288829 TBP AC093627.3 LOC105375118 DNAAF5 ADAP1 CYP2W1 GPR146 AC102953.2 TMEM184A PSMG3 PSMG3-AS1 ELFN1-AS1 NUDT1 MRM2 ENSG00000286192 EIF3B CHST12 LFNG GNA12 AC072054.1
RNF216P1 RBAK RBAK-RBAKDN SLC29A4 LINC02983 ACTB AC006483.2 RNF216 RNU6-218P USP42 ZNF853 ZNF316 ZNF12 ENSG00000290835 CCZ1B GLCCI1 COXFA4 AC007029.1 TMEM106B LOC105375170 LINC02889 POLR1F CDCA7L RAPGEF5 IL6
TOMM7 ENSG00000286703 KLHL7 ENSG00000230658 GSDME OSBPL3 MIR148A AC010719.1 SNX10 ENSG00000286478 ENSG00000235669 PLEKHA8 KBTBD2 FKBP9 NPSR1-AS1 SFRP4 EPDR1 VPS41 CDK13 ENSG00000259826 ENSG00000290065 MRPL32 STK17A MRPS24 LINC00957
ENSG00000285596 ENSG00000290758 POLD2 DDX56 AC013436.1 PPIA FASTKD4 ENSG00000290107 PKD1L1 HUS1 UPP1 DDC SEC61G SEC61G-DT EGFR-AS1 LANCL2 VOPP1 ENSG00000223475 ZNF713 ENSG00000249773 MRPS17 NIPSNAP2 SUMF2 PHKG1 CHCHD2
ZNF273 ENSG00000289108 RNU6-313P RABGEF1P1 LOC100996437 ENSG00000289015 RABGEF1 AC027644.3 TMEM248 SBDS ENSG00000291153 PMS2P4 SBDSP1 POM121 PMS2P7 STAG3L3 NSUN5 TRIM50 BAZ1B STX1A EIF4H GTF2IRD1 ENSG00000279005 ENSG00000289059 SSC4D
CCDC146 ENSG00000214439 ENSG00000291121 PTPN12 MAGI2 MAGI2-AS3 ABCB4 DBF4 SLC25A40 STEAP1 STEAP2 STEAP2-AS1 CFAP69 ENSG00000289836 ANKIB1 KRIT1 ENSG00000285953 ENSG00000289027 PEX1 RBM48 CASD1 PPP1R9A PON3 ENSG00000290101 PDK4
ENSG00000231170 SLC25A13 SDHAF3 BHLHA15 TECPR1 SMURF1 ARPC1B PDAP1 BUD31 ZNF789 AZGP1 LOC105375423 ZKSCAN1 MCM7 AP4M1 MBLAC1 AC073842.2 TRAPPC14 STAG3 GPC2 PMS2P1 ENSG00000272752 ENSG00000290682 PPP1R35 PPP1R35-AS1
AGFG2 TFR2 EPO EPHB4 SLC12A9 SLC12A9-AS1 SERPINE1 MOGAT3 PLOD3 ZNHIT1 PRKRIP1 ENSG00000290830 ENSG00000236848 ENSG00000289956 PMPCB ORC5 KMT2E ENSG00000239569 ENSG00000242154 RNU6-1322P RINT1 ATXN7L1 SYPL1 DUS4L COG5
DUS4L-BCAP29 BCAP29 AC004839.2 DOCK4 ZNF277 IFRD1 CAPZA2 ENSG00000213050 NDUFA5 RBM28 RNU7-27P IMPDH1 CALU STRIP2 TMEM209 CEP41 SLC35B4 AKR1B1 CALD1 AGBL3 AC083870.1 WDR91 MTPN IFT56 KDM7A
KDM7A-DT SSBP1 WEE2-AS1 TMEM139 ZYX FAM131B-AS2 RNY4 ZNF398 KRABD3 ACTR3C LRRC61 ENSG00000188707 REPIN1 ABCB8 AC010973.1 CDK5 SLC4A2 LOC128092247 ENSG00000214106 LMBR1 NOM1 ENSG00000289418 LINC01022 MIR5707 ESYT2
ZNF596 ENSG00000223508 AC004908.2 ENSG00000288985 CLN8 KBTBD11-OT1 MCPH1 MCPH1-DT AGPAT5 ENSG00000249898 MTMR9 AF131216.4 CTSB DLC1 MICU3 ENSG00000289225 MTUS1 MTUS1-DT FGL1 ASAH1 ENSG00000245281 INTS10 XPO7 FHIP2B HR
SLC39A14 PDLIM2 TNFRSF10B TNFRSF10B-AS1 CHILL1 SLC25A37 BNIP3L SDAD1P1 EPHX2 AC025871.2 MBOAT4 RBPMS RBPMS-AS1 PPP2CB POFUT3 AC124067.4 AC137579.2 AC137579.1 ZNF703 ERLIN2 LOC102723701 PLPBP RAB11FIP1 ASH2L STAR
DDHD2 AC084024.4 AC016813.1 ENSG00000289853 ANK1 KAT6A THAP1 ENSG00000286837 RNF170 HOOK3 MIR4469 HGSNAT SPIDR PCMTD1 ENSG00000228801 AC064807.2 RB1CC1 ENSG00000288818 TCEA1 MRPL15 AC104051.1 CYP7A1 SDCBP NSMAF ENSG00000285971
MTFR1 AC084082.1 RRS1 RRS1-DT ENSG00000285655 MCMDC2 NCOA2 TRAM1 LACTB2-AS1 RDH10 UBE2W ENSG00000258677 ENSG00000286113 ZC2HC1A ENSG00000286675 IL7 ENSG00000285744 ENSG00000261618 HEY1 LINC01607 LOC124901966 MRPS28 ZBTB10 IMPA1 ZFAND1
CHMP4C RBIS CA13 ENSG00000258256 CA2 ENSG00000253549 WWP1 OSGIN2 CCNE2 TP53INP1 NDUFAF6 RPL30 ENSG00000288752 NIPAL2 OSR2 COX6C AC105328.1 RNF19A ENSG00000253666 YWHAZ ZNF706 RRM2B ENSG00000246263 KLF10 AZIN1
ENSG00000289653 ENSG00000253320 CTHRC1 NUDCD1 ENY2 EBAG9 EBAG9UORF MAL2 ENPP2 TAF2 AP005717.2 AC016405.2 DERL1 AC068228.3 RNF139 RNF139-DT NDUFB9 TATDN1 LINC00964 LOC105375743 MRS2P1 ZNF572 TRIB1 ENSG00000253111 ENSG00000253438
PCAT2 CCAT2 CASC11 ASAP1 EFR3A NDRG1 KHDRBS3 AC040914.1 COL22A1 AGO2 ENSG00000280303 PTK2 DENND3 DENND3-AS1 ENSG00000280035 SLC45A4 LYNX1 LYNX1-SLURP2 ZNF696 ENSG00000272172 TOP1MT ZC3H3 RN7SKP175 AC067930.8 GSDMD
EEF1D TIGD5 GFUS EPPK1 PLEC OPLAH EXOSC4 AC109322.1 ENSG00000290230 CYC1 HGH1 DGAT1 FBXL6 SLC52A2 CPSF1 AC233992.3 SLC39A4 GPT SLC33A2 KANK1 PUM3 ENSG00000289552 RFX3 ENSG00000232104 ENSG00000288963
CDC37L1 CDC37L1-DT RCL1 PLGRKT INCR1 ERMP1 LINC02851 TTC39B PLIN2 DENND4C FOCAD FOCAD-AS1 KLHL9 CDKN2A CDKN2B-AS1 AL449423.1 DMRTA1 CAAP1 IFT74 IFT74-AS1 C9orf72 NDUFB6 SMU1 CHMP5 BAG1
RPP25L GALT ENSG00000258728 DNAJB5 DNAJB5-DT ATOSB TESK1 ENSG00000288586 ARHGEF39 TLN1 GBA2 RGP1 TMEM8B HINT2 HRCT1 CLTA MELK AL512604.3 EBLN3P ZCCHC7 LOC105376034 GRHPR TOMM5 ENSG00000256966 ENSG00000176007
ENSG00000243085 ZNG1E PTAR1 ENSG00000289159 TRPM3 ZFAND5 ENSG00000288865 NMRK1 OSTF1 QNG1 NAA35 ISCA1 CKS2 AUH PRSS47P ZNF484 CARD19 LOC101927993 MIRLET7A1HG SLC71A2 ENSG00000286850 AL807757.2 AL353768.2 ERCC6L2-AS1 ERCC6L2
SLC35D2 AL133477.2 AL133477.3 HABP4 CDC14B ANP32B AL354726.1 TRIM14 CORO2A MIR6854 TBC1D2 ERP44 INVS NIPSNAP3B AL359182.1 CT70 TMEM38B RAD23B TXN GNG10 SUSD1 PTBP3 POLE3 C9orf43 RGS3
ENSG00000227482 AMBP ORM1 AL138895.1 WHRN ATP6V1G1 TEX48 CDK5RAP2 TRAF1 RAB14 GSN DAB2IP RBM18 MRRF DENND1A NEK6 NR5A1 MIR181A2HG ENSG00000236643 NR6A1 GOLGA1 RABEPK HSPA5 HSPA5-DT AL356309.2
AL356309.1 ZBTB43 ZNF79 NIBAN2 STXBP1 CDK9 MIR3960 MIR2861 ENG MIR4672 EEIG1 AL360268.2 DNM1 CIZ1 GOLGA2 SWI5 CERCAM SET ENSG00000234705 PKN3 ZER1 ENSG00000251184 SH3GLB2 MIGA2 CRAT
PTPA AL161785.2 AL353803.5 ASB6 FNBP1 AL136141.1 ABL1 LOC128092248 NUP214 RNU6-881P PLPP7 SETX TTF1 GFI1B CEL SURF6 SURF4 STKLD1 REXO4 CACFD1 SLC2A6 ADAMTSL2 SARDH VAV2 WDR5
ENSG00000273249 PPP1R26 MRPS2 PIERCE1 LOC101928525 NACC2 TMEM250 CARD9 ENSG00000289701 SNAPC4 LCN15 CCDC183 PHPT1 ENSG00000288873 ABCA2 NPDC1 AL807752.3 TPRN RNF208 CYSRT1 ENTPD8 EHMT1 ARRDC1-AS1 ENSG00000255585 ENSG00000228572
CD99 ARSF PNPLA4 ENSG00000285679 ENSG00000289959 SYAP1 TXLNG RS1 PHKA2 ENSG00000286724 AL807740.1 CXorf58 APOO POLA1 GK ENSG00000231542 DYNLT3 TSPAN7 ENSG00000238123 ENSG00000289570 MAOA MAOB ENSG00000236751 RGN ENSG00000288759
CDK16 ARAF ENSG00000289890 SLC38A5 PCSK1N CCDC120 PRICKLE3 CCDC22 PHF8 TSR2 PFKFB1 ZXDB AL356317.2 ENSG00000225925 YIPF6 ENSG00000289038 KIF4A PDZD11 DLG3 PHKA1 UPRT TBC1D8B RIPPLY1 PSMD10 ATG4A
ACSL4 ENSG00000289365 IL13RA1 PGRMC1 SLC25A5 SLC25A5-AS1 SOWAHD RNF113A NDUFA1 ENSG00000282933 ZBTB33 LOC105373334 UTP14A RBMX2 STK26 RAP2C RAP2C-AS1 EOLA1 ENSG00000241489 EOLA1-DT NSDHL CETN2 ENSG00000260081 CCNQ DUSP9
ABCD1 NAA10 TMEM187 FLNA AC245140.3 CMC4 BRCC3 MTCP1 ENSG00000235991 PRKY ENSG00000234620
